Organism: Danio rerio
Source: FishEnrichr library GO Biological Process 2018
Set type: genes annotated to a Gene Ontology biological process

Genes (14):
arfip1, arfip2a, arfip2b, pick1, si:dkey-197j19, wasa, wasb, wasla, waslb, wipf1a, wipf1b, wipf2a, wipf2b, wipf3

Gene set: regulation of actin nucleation (GO:0051125)
